Organism: Homo sapiens
Source: Harmonizome dataset PFOCR Pathway Figure Associations 2024
Set type: pathway
Association: protein-pathway associations extracted from figures in published literature
Measurement: association by literature curation

Genes (17):
- RPS27A (ribosomal protein S27a)
- VPS41 (VPS41 subunit of HOPS complex)
- FLCN (folliculin)
- NFYB (nuclear transcription factor Y subunit beta)
- DNAJB12 (DnaJ heat shock protein family (Hsp40) member B12)
- SLC8A3 (solute carrier family 8 member A3)
- CDC123 (cell division cycle 123)
- YWHAE (tyrosine 3-monooxygenase/tryptophan 5-monooxygenase activation protein epsilon)
- GPR132 (G protein-coupled receptor 132)
- TOM1 (target of myb1 membrane trafficking protein)
- DISP2 (dispatched RND transporter family member 2)
- PEG10 (paternally expressed 10)
- CNOT3 (CCR4-NOT transcription complex subunit 3)
- KCNJ11 (potassium inwardly rectifying channel subfamily J member 11)
- CDKN2A (cyclin dependent kinase inhibitor 2A)
- HNF4A (hepatocyte nuclear factor 4 alpha)
- INVS (inversin)

Gene set: PMC3023296__F3
Cell cycle, cellular growth and proliferation pathways detected by ingenuity pathways analysis (Pathway Figure Optical Character Recognition, )
Study: PMC3023296
Link: https://pfocr.wikipathways.org/figures/PMC3023296__F3.html
